# ALPPL2

Organism: Homo sapiens
Source: Harmonizome dataset Pathway Commons Protein-Protein Interactions
Set type: interacting protein
Association: protein-protein associations from low-throughput or high-throughput protein-protein interaction data
Measurement: association by data aggregation

alkaline phosphatase, placental-like 2. There are at least four distinct but related alkaline phosphatases: intestinal, placental, placental-like, and liver/bone/kidney (tissue non-specific). The product of this gene is a membrane bound glycosylated enzyme, localized to testis, thymus and certain germ cell tumors, that is closely related to both the placental and intestinal forms of alkaline phosphatase. [provided by RefSeq, Jul 2008] (NCBI Entrez Gene Database, 251)

Genes (39):
- ACTR1A (actin related protein 1A)
- ALPP (alkaline phosphatase, placental)
- ALYREF (Aly/REF export factor)
- ANPEP (alanyl aminopeptidase, membrane)
- BCLAF1 (BCL2 associated transcription factor 1)
- BCLAF3 (BCLAF1 and THRAP3 family member 3)
- C1QBP (complement C1q binding protein)
- CEP76 (centrosomal protein 76)
- CHCHD3 (coiled-coil-helix-coiled-coil-helix domain containing 3)
- CHCHD6 (coiled-coil-helix-coiled-coil-helix domain containing 6)
- CHTOP (chromatin target of PRMT1)
- CLTC (clathrin heavy chain)
- CORO1C (coronin 1C)
- DCTN1 (dynactin subunit 1)
- DCTN4 (dynactin subunit 4)
- DDX39A (DExD-box helicase 39A)
- DDX39B (DExD-box helicase 39B)
- ERH (ERH mRNA splicing and mitosis factor)
- FANCE (FA complementation group E)
- FLOT1 (flotillin 1)
- FOLR1 (folate receptor alpha)
- GNAI1 (G protein subunit alpha i1)
- GNAI2 (G protein subunit alpha i2)
- GNAI3 (G protein subunit alpha i3)
- GNB1 (G protein subunit beta 1)
- GNB2 (G protein subunit beta 2)
- INF2 (inverted formin 2)
- MISP (mitotic spindle positioning)
- POLDIP3 (DNA polymerase delta interacting protein 3)
- PPP1R12A (protein phosphatase 1 regulatory subunit 12A)
- PRMT1 (protein arginine methyltransferase 1)
- RAI14 (retinoic acid induced 14)
- RBMX (RNA binding motif protein X-linked)
- RPL17 (ribosomal protein L17)
- SAMM50 (SAMM50 sorting and assembly machinery component)
- SPECC1 (sperm antigen with calponin homology and coiled-coil domains 1)
- TASOR2 (transcription activation suppressor family member 2)
- TMOD3 (tropomodulin 3)
- UBC (ubiquitin C)

Link: http://www.ncbi.nlm.nih.gov/gene/251
